# ureteral obstruction

Organism: Caenorhabditis elegans
Source: Alliance of Genome Resources disease annotations
Evidence codes: IEA electronic annotation

An urinary tract obstruction that is characterized by a blockage in one or both of the tubes (ureters) that carry urine from the kidneys to the bladder.

Associated genes (35):
- dop-1 (Dopamine receptor 1): marker via orthology, IEA based on Drd1 (Rno)
- asic-2 (Degenerin-like protein asic-2): marker via orthology, IEA based on Scnn1a (Rno), Scnn1b (Rno), Scnn1g (Rno)
- Y94A7B.11 (Reactive oxygen species modulator 1): marker via orthology, IEA based on Romo1 (Rno)
- abl-1 (F-actin binding domain-containing protein;Tyrosine-protein kinase;Tyrosine-protein kinase abl-1): marker via orthology, IEA based on Abl1 (Rno)
- let-363 (Target of rapamycin homolog): marker via orthology, IEA based on Mtor (Rno)
- mec-4 (Degenerin mec-4): marker via orthology, IEA based on Scnn1a (Rno), Scnn1b (Rno), Scnn1g (Rno)
- F56C11.3 (Sulfhydryl oxidase): marker via orthology, IEA based on Gfer (Rno)
- ctl-2 (Peroxisomal catalase 1): marker via orthology, IEA based on Cat (Rno)
- romo-1 (Reactive oxygen species modulator 1): marker via orthology, IEA based on Romo1 (Rno)
- unc-8 (Degenerin unc-8): marker via orthology, IEA based on Scnn1a (Rno), Scnn1b (Rno), Scnn1g (Rno)
- ctl-1 (Catalase-2): marker via orthology, IEA based on Cat (Rno)
- del-1 (Amiloride-sensitive sodium channel subunit alpha;Degenerin del-1): marker via orthology, IEA based on Scnn1a (Rno), Scnn1b (Rno), Scnn1g (Rno)
- argn-1 (Arginase): marker via orthology, IEA based on Arg1 (Rno), Arg2 (Rno)
- acy-4 (adenylate cyclase): marker via orthology, IEA based on Adcy6 (Rno)
- ntr-2 (Nematocin receptor 2): marker via orthology, IEA based on Avpr2 (Rno)
- del-4 (Amiloride-sensitive sodium channel): marker via orthology, IEA based on Scnn1a (Rno), Scnn1b (Rno), Scnn1g (Rno)
- asic-1 (Degenerin-like protein asic-1): marker via orthology, IEA based on Scnn1a (Rno), Scnn1b (Rno), Scnn1g (Rno)
- ctl-3 (Catalase): marker via orthology, IEA based on Cat (Rno)
- deg-1 (Degenerin deg-1): marker via orthology, IEA based on Scnn1a (Rno), Scnn1b (Rno), Scnn1g (Rno)
- unc-105 (Degenerin-like protein unc-105): marker via orthology, IEA based on Scnn1a (Rno), Scnn1b (Rno), Scnn1g (Rno)
- hsp-4 (Endoplasmic reticulum chaperone BiP homolog;Heat shock 70 kDa protein D): marker via orthology, IEA based on Hspa5 (Rno)
- ced-3 (Cell death protein 3 subunit p17): marker via orthology, IEA based on Casp3 (Rno), Casp7 (Rno)
- mpk-1 (Mitogen-activated protein kinase mpk-1): implicated via orthology, IEA based on Mapk1 (Rno), Mapk3 (Rno)
- akt-2 (Serine/threonine-protein kinase akt-2): marker via orthology, IEA based on Akt1 (Rno)
- acn-1 (Inactive angiotensin-converting enzyme-related protein): implicated via orthology, IEA based on Ace (Rno)
- mec-10 (Degenerin mec-10): marker via orthology, IEA based on Scnn1a (Rno), Scnn1b (Rno), Scnn1g (Rno)
- pvf-1 (Platelet-derived growth factor (PDGF) family profile domain-containing protein): marker via orthology, IEA based on Pdgfb (Rno)
- ntr-1 (G-protein coupled receptors family 1 profile domain-containing protein;Nematocin receptor 1): marker via orthology, IEA based on Avpr2 (Rno)
- F53E2.2 (Actin-depolymerizing factor 1): marker via orthology, IEA based on Cfl1 (Rno)
- pak-1 (Serine/threonine-protein kinase pak-1): marker via orthology, IEA based on Pak2 (Rno)
- bec-1 (Beclin homolog): marker via orthology, IEA based on Becn1 (Rno)
- akt-1 (Serine/threonine-protein kinase akt-1): marker via orthology, IEA based on Akt1 (Rno)
- parp-1 (Poly): marker via orthology, IEA based on Parp1 (Rno)
- hsp-3 (Heat shock 70 kDa protein C): marker via orthology, IEA based on Hspa5 (Rno)
- srp-2 (Serpin domain-containing protein): marker via orthology, IEA based on Serpine1 (Rno)

Further genes annotated to more specific terms (3):
cri-2 dbl-1 K03B8.6

Identifier: DOID:5199
Synonyms: ureteral obstructions
Parent terms: is a ureteral disease; is a urinary tract obstruction
Child terms with annotated genes: congenital anomalies of the kidney and urinary tract 2 (3)
